Factor: TCF3 (transcription factor 3)
Organism: Homo sapiens
Source: GTRD 20.06 (part 4 of 6)
Method: at least one ChIP-seq meta-cluster of the factor in the promoter, -1000 to +100 bp from the transcription start site

Bound genes, continued:
LOC124903398 RAD54L2 CD200R1 BCL11A SULF2 ENSG00000225446 GNRHR2 ENSG00000144785 TNFRSF13B GIGYF1 AP001107.2 RBM22 BLTP1 PPIEL DCAF5 ENSG00000271581 MORC4 GIT1 SFN MIR5091 RN7SL111P GPATCH8 MIR4422HG ENSG00000255198 ABL1
POLR2D COIL SNORD59A AL136361.1 POLR1E RPL35 COG4 ATP6AP1 ENSG00000279753 KLHL11 CDC50A ASXL2 ENSG00000255726 MSANTD3 HDAC5 TIMM29 SLC60A2-DT PLEKHA2 DNTT EEPD1 ZBTB14 CHD2 PGS1 STKLD1 AC011773.1
SHARPIN TNK1 DDX56 ENSG00000260729 MARCHF2 NUDT19 LACTB2 SRI CHST14 SPICP4 TRAJ60 AP001180.2 TJAP1 LINC02171 H4C16 YKT6 AC025773.1 SPAAR AARS1 RUNDC3A COX10-DT DOCK7 ENSG00000264538 GNAI3 ALG8
LOC107986277 MIR4530 TMEM208 ENSG00000163156 ATAD1 SAT1 TBC1D17 EXOC5 ENSG00000258051 GPX2 UQCC3 ENSG00000263934 ENSG00000259609 AC021016.3 SMAD7 PCBP2 ZNF282 NHSL1 ZSCAN12 CMTM7 ENSG00000257336 FEN1 ENSG00000188185 AL442128.2 NSG2
MIR6776 IGSF8 EXOSC6 HEG1 SEPTIN6 CELF1 TCF3 CSKMT KLHL27 ZNF30 MRFAP1L1 SLC25A35 EZR-AS1 STK17B NBEAL1 LOC101928295 ENSG00000270902 LINC00896 RAB12 DAPP1 ACSL6 OSGIN1 CCDC42 LATS2 EIF2B5
RIMKLA UBE3B ENSG00000261553 POLD4 ENSG00000223734 CLEC16A ATR GRSF1 KLHDC9 ENSG00000236591 SNX3 ZDHHC20P1 AP3S2 PATL1 LOC105373346 NSUN7 RIBC2 ENSG00000250666 NALT1 RASA2 ENSG00000230731 LRRC46 LHX4 RRAGA CACNA2D2
TTC9C ENSG00000234026 ZNF24 TTLL10-AS1 GNA15 TRIP11 P2RY14 NADSYN1 MIR4645 DEPDC1 INCA1 CLECL1P PLS3 RNU6-559P AJ003147.1 HELZ2 RAI1 ZNF84 PRUNE1 TGM5 LINC02658 KATNIP AC133961.1 RANGRF AC092332.1
PDE3B TUBGCP5 VDR VGF ZBTB4 MPC1 AL009181.1 SDCBP2-AS1 ZNF14 ZNF385A SND1 NT5C CERS1 NCMAP RDH5 CHST12 MRPS9 CDKL1 RNASE11 ENSG00000253618 TNKS2-DT MIR4512 ARHGEF18 ENSG00000281348 PDXK
POLR2M FLOT1 IGFL4 LOC105375903 SEC24C MIR6821 CCDC43 RRP1 ARID3A MEAF6 LRRN2 IFT27 SNX8 FLVCR1 AC074032.1 PRCC CCNE2 MSH6 KLHL9 DALRD3 AC135782.2 H2BC5 NUP42 RNU6-1216P RETREG3
ZNF263 AL445490.1 ZNF133 CCNB2 ENSG00000260861 LINC03140 ENSG00000254483 U62317.1 NRIP3-DT CUL5 ENSG00000266969 RBM15-AS1 PAFAH1B3 PYCR1 CLCN3 KDM8 OTOP2 MRPL1 ENSG00000228265 MED14 MIR7974 RNVU1-28 ENSG00000228624 CARS2 AL360268.1
TMEM184A IRS2 HPDL CRTAP NRG4 ENSG00000248275 AC090409.1 FAM86C1P ENSG00000172014 PGAM1 RPN2 ENSG00000225979 B3GALNT1 DCLRE1A TBC1D19 HSPA2-AS1 ALDH4A1 ENSG00000236617 MTA1-DT PRKACB TFG SRPRB ENSG00000231467 G6PD SKP2
VEZT EFCAB7 PPIAP68 ULK1 ENSG00000253196 XKR6 ENSG00000249307 SAP30BP-AS1 GTF2E2 PGGHG TIGD3 RN7SL38P FAM78A COPS9 ENSG00000273596 MAP3K8 AC104187.1 AC067750.1 LIMS1 EHD4 TLK2 ERAP1 POGLUT3 ASH1L CD37
FBXO45 MECP2 HR RASGRF2 UBE2L6 ENSG00000235685 GAR1-DT ANKRA2 IFNAR1 ENSG00000235595 NRGN ZNF41 SPTAN1 ENSG00000264659 ABCA15P ITGAE ATOSB BPI EIF2S3 ACVR1C CDCA8 TMEM17 ENSG00000256640 PRSS56 TAF12
TIPE1 LOC124900305 ENSG00000274520 ENSG00000226419 ENSG00000225039 CTSD TRIM66 AC090360.1 FSCN1 IL1R1 AC019254.1 PRSS30P LINC02954 SNAPC1 AP1AR PCGF5 CCZ1B RNVU1-2A CTSH ZNF664 GEMIN5 MYC MAD2L1BP ADCY9 H2BC26
INGX ENSG00000246627 ACSL5 TOP3B SLC17A5 MIR4757 TCP1 ENSG00000272967 AL049629.1 PARK7 PRPSAP2 CNTD1 GPALPP1 NME9 SMDT1 TMEM131 ADAD2-AS1 SLC1A2 FAM86GP SPIRE2 ENSG00000231251 FAM120C CXXC5 SSRP1 NOP16
IGLV1-40 ASL STMN1 CIB2 RNA5SP283 NDUFAB1 ZNF600 PRKCQ-AS1 ANKRD55 AC004771.3 VPS37A ZNF683 AGAP2 ENSG00000271538 BEND3 NHLRC1 VPS37D ENSG00000232603 CHD9 TIGD7 MIR1538 SNU13 ENSG00000233483 MGP HOTAIR
SRF ANKRD11-AS3 ENPP2 DRG1 ENSG00000280734 MAP3K9-DT APBB2 ENSG00000233352 HERPUD2-AS1 ZNF2 CD82 GINS1 RNU6-107P SNRPG ANP32A H2AC16 TRAPPC14 LSM11 MIR3193 ENSG00000261514 HTRA2 ADAM9 STX8 DENND6A-DT APOLD1
COA4 EXOC6 MOSPD2 CBLN3 CASP6 ENSG00000253720 TAOK3 BFSP2 TBX21 DRC12 GRASLND TACR1 TIGD1 SMAD5 MIR153-1 FLI1 ENSG00000237797 TGFB2 IKZF2 OXCT2 ZDHHC9 LOC102724434 RAE1 LINC01275 AC067930.3
LINC00467 ENSG00000246448 TMC4 EML5 SHISA3 CCDC177 FLVCR2 LOC105378242 TGIF2-RAB5IF RRP9 PRB2 SOWAHC AHCYL1 ALDOA AL133343.1 UBA7 RCAN3 PNKD AP001372.1 NDRG2 ENSG00000277577 AC006111.1 NDUFA2 MGC16275 GHRL
SQOR GTPBP3 IGF1 F11R ENSG00000227028 HAUS6 ENSG00000271741 THBD SORBS2 KLHL32 PAN2 SLC7A11 SRP19 BAIAP2L1 TRPM7 CUTALP RIGI IARS2 CASTOR3P SPIDR SLC10A7 MCOLN1 LGALS3BP HIRIP3 IGLJ5
CSPP1 SEMA5B CCL4 ARHGAP40 ENSG00000248751 COX6A1 IMPDH2 TLR9 NTSR1 MBD5 AP3B1 MEPCE FKBP5 IGLV4-60 TOMM20L SMOC1 SRSF2 ENSG00000258955 KCNJ4 MRM3 ENSG00000272896 AC021739.2 DYNC1LI2-DT VPS37B IRF3
ENSG00000261348 TMED9 ELAC2 ST20-MTHFS AC026355.3 ARNT ENSG00000280426 OST4 KCNIP1 SPMIP4 CERS6 ENSG00000239445 ENSG00000283623 SYT5 PEA15 IGHV3-32 LRTM2 SLC7A7 IL17RD AL158071.4 PIGP SAXO2 TRAIP PPAN ZDHHC16
MMP2 RNU6-859P FZD5 MAEA IRF4 HSPE1-MOB4 METTL8 ENSG00000148362 KCTD6 SLC25A15 CNOT10 ZNRF3 VPS33A NTRK1 ENSG00000256632 TBC1D9 GDF9 NOPCHAP1 AL034428.1 ENSG00000237590 ENSG00000215785 MTF1 MYBL1 CAMSAP2 GOLGA2
MMACHC AC092279.1 HTR7 MIR4434 ENSG00000278778 MCM5 ENSG00000272933 C9 SPTSSA AC135371.1 MARCHF7 SFXN1 ANKRD20A5P EOMES MIR200CHG DDX27 ENSG00000244301 CC2D2B FZD1 PLPPR2 NCAPD2 ZFPM1 DDX11-AS1 DUOX1 DDIT3
TBC1D9B ZNF529-AS1 DDX60 CCDC92 MEF2C SUGT1-DT ENSG00000273270 ATF4 UBL5 CDC14A RPS21 LY6S-AS1 PIGC PSMD14-DT ENSG00000159216 ANXA7 ENSG00000239332 MINDY2-DT AP001269.4 PDIA3 THAP7-AS1 LINC00339 LAMC1 FCER2 YIPF6
CA4 EIF2B3 UBAP2L VTI1A PLEKHA8 SLC30A6 CNIH3 LUC7L KIF17 SOX2-OT KCNF1 MYO1B-AS1 ENSG00000198923 TXNL4A KATNAL2 SNORD95 PRF1 ENSG00000249743 AC073314.1 PPIE ENSG00000263585 C1orf220 INPP5K ENSG00000269476 AC006449.6
TAF1B AL161729.1 IVD GFOD2 NBPF19 ATP6V0E2-AS1 AIFM3 LSM3 ARFRP1 ENSG00000262703 LINC03023 C2orf42 ENSG00000252139 CFAP119 CDC25B RPP38 RASSF4 TRIB3 AC005307.1 EPDR1 RETSAT ANGPTL2 CPSF1 PRRG2 GAPVD1
FAM53B-AS1 RPL30 ENSG00000272663 FYCO1 ENSG00000214534 ABCA3 VILL EPS15 PET117 MRPL15 RFX2 SPINT2 ENSG00000249924 EZH1 SINHCAF MIR5692A2 ENSG00000249590 SUSD3 MAD2L2 LINC03040 COMMD8 TNNI1 CKAP4 ANKRD39 KPNB1
LAMP3 ENSG00000249141 OSGIN2 NPM2 TMEM175 ZNF430 GRK1 PKM CCL3-AS1 NECTIN2 AP002358.1 LINC01134 RAD23A RPN1 CHMP3 SAT2 C2orf69 TMTC4 PPM1D LOC124901449 SERPINI1 SLAIN2 MTCL1 RAB26 CEBPA
HAUS2 COL7A1 RASA1 NDUFA10 AL592431.1 TK1 LOC105370792 ENSG00000280440 C11orf24 IGBP1 KIF20B ENSG00000280194 TESMIN AC022146.2 LPCAT4 GOLPH3 MYOM2 ENSG00000261067 LINC01227 BSDC1 ARMCX2 BLTP2 LOC124906209 TOE1 TMEM231
POPDC1 IGLV7-46 RUSF1-DT ZNF833P FOXJ3 RWDD3 RN7SL32P ENSG00000230671 PIK3C2A CELSR3 MGME1 RBBP8 ENSG00000257808 SNAI2 SBNO2 ARAF SH3BP1 CTU2 TNFSF10 ENSG00000224167 ST8SIA6 VPS4B TMEM52 UBE2F-SCLY CCL15
TADA1 ENSG00000198948 ERAL1 AC010761.2 DENND6B ZNF45 NBAS GOT2 H1-3 MT-TL2 TTC14-DT ENSG00000261884 AC009086.2 EMBP1 MSANTD4 ADD3 BLTP3B-DT SNORD48 MTMR9LP HYAL2 USP34 ATP11B TIGIT EFCAB6 LOC124905349
CALN1 SLC71A1 DLAT APPL1 FXYD3 FGD5-AS1 ENSG00000214999 PHF7 CDIPTOSP ERGIC3 CEP19 H2AC10P SLC8A2 UVRAG GLS2 OGDH NETO2 U2SURP AC008735.4 AP003119.3 LSM5 PHYHIP ENSG00000247324 ENSG00000205414 PSME1
BCDIN3D-AS1 ENSG00000229766 HOOK2 UBALD1 SKA3 HSF2 SCN4B NDUFB1 RPL30P12 CTSW PECAM1 CRACR2B ENSG00000279491 ENSG00000275674 AEN CLCN5 RNU6-450P SPATA2 TIMELESS AL078605.1 ACP6 AC022034.4 UFD1-AS1 DISP3 SUCLG2-DT
YBX1 AC078852.2 SLC9A5 ENSG00000273345 ST3GAL5 SNORA65 PCID2 MYL11 NEK4 BLM ANKRD37 ULBP2 TECPR2 GLUD1P3 S100A4 NDFIP2-AS1 ZNF724 LOC105375743 CD109 TMED5 IBTK TUFT1 FAF2 SLAIN1 MIR188
IL6R CDKAL1 ZBBX PCGF6 H2AC11 LOC105374042 NAA20 WWC2 NUDT16-DT ZBTB5 MAPK4 QARS1 ALCAM ATP2B3 ENSG00000258311 LOC101929657 LAMTOR3 CCNB1 TRERF1 ENSG00000271727 LOC124900383 ENSG00000248092 AP001062.3 OGFRL1 N4BP2
LMAN2 ARL8A FBXL4 ENSG00000274114 PRAME MIR155HG HMGN1 CDC45 CCNJL AL356481.2 GPR176 RPS14 HTR5A AC004895.1 ENSG00000100101 H3P11 KIF2C RTCA UBTF VTA1 ENSG00000260735 SPATA1 ZACN ENSG00000224187 MAP2K3
MRTFB RPL9 CLPX AL360012.1 EML2 SNURF AL137856.1 POLR2F IL32 STOML2 CPT1A ENSG00000272410 TRAF3IP2-AS1 ENSG00000279155 ENSG00000262962 SCN8A PTDSS1 RN7SL391P MRPS17 IGLVV-66 TICAM2 ENSG00000267582 ENTR1 GTF3C6 ENAH
NET1 LIG1 SERPINE1 INTS3 TGFB1 LMO4 DMBT1 ISG20 AC005381.1 KLHL18 RNU6-777P ENSG00000230555 EPC1 DOP1A EME1 PKIA SNX24 FBN1 MMP24 ZYG11A AL590644.1 MZT2A CCDC33 ENTPD1-AS1 NDUFA12
DAZAP2 FBRSL1 PSMD8 RELCH ENSG00000223797 LPAR6 HDHD3 AC020765.2 ZC3H4 CENPA HLA-A NEUROG2-AS1 HMGN1P15 SIRT6 MTPN LMF2 SMIM7 SCIRT HLA-DQB1-AS1 CARM1 PPP4R2 H3P32 ITGB3BP SAMD10 DNAJA3
KIF13B EZR PPP1R37 NDUFV1 PMS1 MEGF9 ENSG00000228161 CSF2RA NUDT21 ZNF799 UGGT2 DGKA PTGR2 AL365436.2 CCDC146 ETS1 FBXO34-AS1 HHIPL2 TMC7 LAMTOR5 PTPMT1 SULT1C2 AP006259.1 SNORD58B BCL10
TUBG1 EOGT SHLD2 KCNJ16 ITPR1 ENSG00000240180 USE1 RTL10 ENSG00000254114 HSD52 FAM241A RASGRP4 ENSG00000282358 P2RX4 RNH1 PRELID3BP5 UGGT1 ESF1 AC005759.1 ZNF169 RECQL5 AC068580.1 PLEKHA6 LMNB1 ENSG00000263627
AP000781.1 NTRK3 ENSG00000270177 FAM135A-AS1 AC084781.1 GPC2 LOC124900321 LOC105371430 RNF149 NCS1 ENSG00000213999 ACSL3 LY86 GUSBP2 NR3C1 CCDC30 ABHD5 TRAJ23 CEP152 CDK8 AC025154.1 LEFTY1 ABHD12 AL136131.2 PBX4
SUB1 PPP4R3B CLEC4C PLAG1 SYBU DERA PAK3 MS4A1 PARAIL DBP RIMS3 LOC105274304 PARP8 GFM1 ANKRD16 MRAP2 DROSHA H3P3 LRRC27 UBE2F DBF4 LRRC10B STARD13 PGM2 CEP290
SH2D6 AC008870.2 SERTAD2 TCEAL3 TEN1-CDK3 TSLIG3C LINC00466 CSNK2A1 NENF AC010327.5 ODAD3 TRIO CDIP1 TMEM176A CFAP97D2 PEX6 ENTREP3 LINC01979 RAB7A ENSG00000267340 RECQL4 LRIF1 DYNC2LI1 NUP93-DT H6PD
AC009831.1 STK38L CBY2 JUN ADAR ZPBP2 RPS6KL1 FEM1B BAIAP2-DT UBC ENSG00000279397 TMEM217 MAPK6-DT PPP1R1C ISCA1 NIFK-AS1 DNA2 PIGQ NDOR1 SLC25A51 ZNF516-AS1 H2BC17 NSUN6 CFAP70 ASPDH
RALA SPEF2 REC8 ZNF433 AC127002.2 AF096876.1 SNORA70 COPS3 PKP1 DNAH7 LOC124900270 TSPOAP1 GBX1 G3BP2 GNPDA1 BCKDK RSRC1 MISP3 SPTBN1 MAL2 ZNF527 TSC22D4 MYO9B HEXIM2 COX19
WDR53 PJA2 LRTM1 TANK SELENOI DTX1 PRKACA CALCOCO1 FAM131B-AS2 EI24 AC097641.2 RPL7L1 AC025465.4 LINC02957 RDM1 SNHG16 ENSG00000130703 PIF1 WASF1 ARHGEF2-AS2 MBLAC1 SLC27A6 LRRFIP2 GARS1 PRPSAP1
SMC5 NKX3-1 AC024267.6 DCAF8 GIMAP1-GIMAP5 ENSG00000235416 BFSP1 KPTN PLAAT3 HDAC3 HM13 PLEKHA8P1 PURG MIR3912 HABP4 ENSG00000261485 FIG4 MAN1B1 MELTF-AS1 UTP6 KIF18B SNHG21 A4GALT AVPI1 ZNF622
GALK1 PCGF1 UMODL1 NDUFS5 PRCP PDE6B BMP8B PHPT1 MRPL20 THOC2 NUP210 RNF183 IFT74 CSRP1-AS1 LINC00954 ZFP36L1 SEPTIN7-DT DUT-AS1 TBC1D31 POLR1F AP000936.1 ISY1 C20orf204 AC243829.1 PUDP
PTPRF ZC3H3 CCDC86P2 ASF1A RPL28 NAPG BPHL PWP1 SLC26A4 NQO2-AS1 SUPV3L1 GTF2F1 LBX2 HYAL3 SHBG DNAH17 ZNF747 SAXO4 MAPK9 USP30 POMT2 MIR6126 MED21 TRBV6-6 LOC105372295
RNU6-992P TAF9B CCDC106 RNA5SP378 CSF2RB PRIM2 NUP188 TMEM126B AC015871.4 RTRAF AC244453.2 PPP2R5C DYNLL2-DT PSMA5 U2SURP-AS1 SRRM2-AS1 PLEKHG3 C2orf72 JTB-DT ZSCAN5A-AS1 FAM227A OSTC RPL23AP82 RAB4A CEP128
ALOXE3 JMJD7-PLA2G4B TDRD7 GP6 TMEM216 BLOC1S5 RBIS SNORD13 ENSG00000235316 LINC02870 LINC01833 HPX MIR99AHG PGM5 CDH2 ENSG00000262728 MYO9A ENSG00000236677 AC243585.2 PSMD6 MPHOSPH6 ZNF366 ENSG00000218586 FFAR4 LOC105369147
RGS22 CLK3 TIPRL MGAT5 AKAP2 RCN2 AFF4 DOLK LINC00200 PNISR TAF9 ANKRD11 ENSG00000214546 RNU5B-4P SNW1 XYLT1 ENSG00000255533 ENSG00000279369 TNFAIP8 SELENOS PPP3CB-AS1 CELF5 SLC46A3 NR1D2 ENSG00000269859
ZHX1 CD300A CTIF SLC6A3 PICALM ZNF433-AS1 USP19 GNB1 TPRKB DIPK1A ENSG00000259242 ZBTB9 SUGT1P4-STRA6LP SMPD4BP ZNF529 CD69 MIR4432HG ZDHHC4 C12orf43 NVL ZNF778-DT AMZ1 LIPC CFAP298-TCP10L ADAP2
WDR70 TRIP12 GOLGA7B-DT LINC03106 ZGRF1 LINC01572 DAB1 RNU6-148P ABHD2 NT5C1A MYO16 CNMD IGSF23 KCNC4 IL12A OLFM2 TAF15 ENSG00000272273 CD274 DERL1 DSP-AS1 MPHOSPH9 QRICH1 ACOT7 ENSG00000233033
MTCP1 KCNAB3 ZFP1 NPM1 CDC34 TAB2-AS1 CAPG LHFPL7 TMEM198 SMOX PHLDA1 AL049870.3 RNU7-169P CRYBG2 MIR5700 LINC00620 AHI1 RBM15B BTG1 H2AC7 KMT2B ENSG00000263709 ABL2 DDRGK1 ZNF346
LRP11 KIAA1191 CCL4L2 HYLS1 ENSG00000267228 CFAP46 TMEM154 IGHV1-3 MRPS22 AP001266.1 CELSR1 SPECC1L-ADORA2A STK11 FBLN7 ANO10 ACTR2 ENSG00000283224 ENSG00000231441 RMND5B XIST ENSG00000249650 PPM1A PPP6R2 LGALS2 ENSG00000266445
DNAJC17 HIC1 ZNF236 SLC5A6 GFAP ENSG00000224273 SLCO4A1 CTSG NUGGC GTF3C2 LOC124902280 ESAM-AS1 ENSG00000281548 ZNF280B SCAI ZNF410 ENSG00000249085 MIR3659 PHACTR1 LDLRAP1 ZNF480 FBXL5 SLC12A4 DIRC3 GAN
SAP30-DT DPY19L3 ENSG00000184220 PDXDC2P-NPIPB14P ENSG00000247317 ENSG00000282988 CRYBB2P1 AL158835.2 DNAAF8 CT66 PTK7 FAM8A1 ENSG00000253798 IFITM5 DDX6 MAFK LRRC61 ENSG00000262879 KLHL8 ENSG00000277460 ENSG00000169084 AL035541.1 RNF11 C1orf50 ANKRD26
MAU2 LIN52 CZIB H1-9P ENSG00000245904 AL390816.1 H1-10 HSP90AB3P YIPF2 ENSG00000224321 RIN3 BTF3L4 ENSG00000255513 LINC01585 AC051619.8 RPL37P14 ZFP90 WBP11 DGKG ENSG00000269755 PYGM PSMC3IP ENSG00000233008 FAM117B SEMG1
PLSCR1 PIRAT1 ENSG00000230185 ALG2 NINJ2 ITIH4 UBAC2-AS1 QPRT ENSG00000258570 LOC105377043 UPK3A KCTD1 PRUNE2 AC087752.3 FRMD4B SETD9 DACH1 RNU11 ENSG00000272162 TSPAN4 CAMK1D LTF IL12RB1 PIGZ ARHGEF40
AL022324.3 DPH1 RAB6B MAGOH-DT CD34 LINC00933 ECRG4 RPL31P29 GNE ZNF784 AC087623.2 ZNF778 RN7SL30P BBS10 COA6 HNRNPF GPR183 MTFMT TBC1D25 FAM124A RAB40C TPST2 KIFC3 ENSG00000267532 SS18
CA13 ZNF160 CDH13-AS2 RMDN3 TUBGCP4 ASAP1 ICE1 TRAV5 ENSG00000258633 RAB35-AS1 LRRC52-AS1 SLC4A5 TOP1 C1QTNF6 TET2 CAPN12 ALG13 THOC6 IDI1 IGHV7-34-1 CTSO MATR3 ELN ASTE1 EIF1
C18orf54 ZNF8 ENSG00000235159 SP100 MSRB2 PPP1R11 FBL ATP1B1 CALCOCO2 TEF COL6A1 FBXL20 ENSG00000279407 BDNF-AS IRAK1BP1 ADARB2 SPHK1 EXOSC10 SNAI1 NDUFA13 OBSL1 ENSG00000266989 DBNDD2 NCOA3 MMEL1
MACROD2 ATP6V0E1 LST1 BBX WDR45 PPM1L CLDN14 TACC3 KDM5C LOC105372705 TAF13 CHCHD2P1 ANXA11 ENSG00000277324 ASGR1 ENSG00000273249 MYO15B CBY1 UFD1 TPRN ZFPM2 TTLL10 DAP3 MIR942 ENSG00000203395
LRRC59 MIR27B PTGDR2 LOC105369167 ENSG00000266718 SLC16A7 LNCOC1 LINC02728 TUBD1 TTLL12 NME4 ZNF85 PROSER2-AS1 ENSG00000235386 XPO1 TAF1 CEP72 ENSG00000236030 ALAD DCAF12 SLIRP SNRNP25 AC010336.3 GLT8D2 HEATR5A-DT
JADE1 ITGAV WDR41 PRPF18 TMED4 FRG1-DT CORO1A KDM5A ZNF646 ME3 ZNF865 ARL8BP1 MAN2C1 PDCD10 ZC3H14 ENSG00000255104 GGA2 MIR4482 RBBP9 PRDM6 PIGO-AS1 TMEM82 MCOLN2 COMMD1 APBA3
LSM12 TOMM40L PLXNA1 SFR1 ENSG00000203321 ENSG00000243494 ENSG00000173366 NCOA2 ENSG00000272446 EIF3J EGLN3 MARCKS ENSG00000258704 HIST1H3C C6orf120 AC008622.2 VIPR2 F2RL3 CCNL1 NLRP4 ENSG00000257303 LINC00243 ZNF638 MIR3613 SLC28A2-AS1
ENSG00000215146 ZBTB37 RFK ENSG00000272916 PIK3CB DPP9 LPIN1 GSTM1 PCNP CREB5 CHD7 ENSG00000235501 CDC42BPB ENSG00000174840 ENSG00000239293 APC2 ENSG00000268643 RAB10 FOXK1 LOC124901405 ENGASE MEGF11 ENSG00000254733 RNU6-315P AC132938.2
ENSG00000275693 RPP40 RANBP9 XAB2 AC112220.2 MIR26A2 FRA10AC1 MDS2 ARK2N ZNF507 TBKBP1 ITPKC ADAMTS17 GSK3B-DT BALR6 CDYL-AS1 NRBP1 LUCAT1 CRAT37 S100A12 LINC02613 ENSG00000269019 CIDECP1 AMPD2 LY6H
SDAD1P1 RMP24 ENSG00000233792 CCZ1P1 ENSG00000276706 ENO1 SCN3B RPA3 TNRC6B ENTPD4 WDR20 TBL2 SLC30A7 MAX C1RL-AS1 HEMGN UQCR11 SERINC4 YWHAH-AS1 TMEM274P DENND1C TASOR2 CYP2R1 HPRT1 AC007036.3
GTSE1-DT RN7SL525P RNU6-430P NUDT22 PHOSPHO2 SLC8B1 ENSG00000093100 RIN1 MOCS1 P2RX5 HCN2 TRMT112 SIRPB2 TMEM9B MTG1 PSMG2 SFXN2 WDR86 GM2A WASH3P ARL6IP6 ZFC3H1 COXFA4L2 THAP9 PAIP2B
GDF15 HSPA6 ARPC3 HAT1 TOP2B RBM12B-DT SNCAIP-AS2 ORMDL2 DCTN6-DT LZTS1 SIPA1 LINC02987 MZB1 ITPR2 ARHGAP11A CZIB-DT SLFN5 SLC25A19 AC005912.2 INPP1 RNPC3 RNA5SP304 XKR9 ENSG00000280129 ENSG00000267475
CLMB AKAP8 CTF1 ECI2-DT MRPL9 ARHGEF2 TARBP1 CRAT TRNT1 ENSG00000223478 TNFRSF10A-DT FMC1 PINLYP HIVEP3 AL139286.2 PHYH YAE1 PER2 SNORD12C STAT2 GFUS OPN4 AC074050.2 EPM2A-DT NEDD8
ADAM19 QNG1 AF127936.1 NUBPL CYTL1 FOSB TMCC1-DT DNAJB11 NDUFB9 GSTO2 KIF1C ENSG00000279198 ENSG00000140650 MANSC1 ZNF253 LIPT2-AS1 DCXR ENSG00000236021 AC073508.3 PSIP1 FHL2 LMTK3 ECHDC2 CIAO3 ENSG00000242001
DICER1 LYAR PPP1R14B HES4 ZDHHC21 PEX3 PLAUR KCTD21 GSG1L2 IRAK4 IGLVVII-41-1 PKN2-AS1 MOB4 MATCAP2 GATM PYGO2 FBXO24 ACOT9 PABPC1 NPHP3-AS1 CSK CCDC91 AC007493.2 ENSG00000253261 SCAT1
CEP89 NUDT4 ENSG00000258620 GLIPR1 TMEM222 FERMT1 RAET1E PRPF38B TSN C2CD2 ENSG00000205682 BORCS5 TRAPPC13 RPL11 MBD4 ZNF292 PARPBP PFKFB4 LINC00229 NCOR2 ALPL TBC1D32 USP12 NR4A1 LINC01547
LINC01629 WHR1 EPOR TSLIG2 MCPH1 ENSG00000279613 BTBD1 NPTX1 PRTN3 PITHD1 ATP6V1H ZNF549 FAM86HP CFAP418-AS1 PPP2R3B LINC01347 AC025370.1 NDUFAF8 LOC100506235 RAPGEF3 MESD COG8 PIM1 SYNCRIP AHNAK2
PRPF3 BLMH SATB2 ZBTB6 SNORA17B COPA LRRC37A3 CDKN1C GATC MAP3K4 MADCAM1 SLCO4C1 YBX2 ATXN1 TRAFD1 GFI1 TET1 PALS2 CFL1P1 ABHD13 ZNF331 LRRC63 PFN2 SLC12A7 TMEM147-AS1
SNORD37 DDR2 TBC1D10B ZNF232 JAZF1 LINC00327 AC009063.1 TRBV27 EPS8L1 LMO7 HERC4 SEMA4D EMSY-DT RHOBTB2-AS1 RPIA GALNT18-AS1 PPAN-P2RY11 CNIH1 NADK STAG3 ENSG00000229473 PTPRCAP ROBO4 SEC24B ZNF449
GNB1-DT SAMD11 CENPB BSG CNOT1 AC022154.1 ZNF805 AC104564.3 ZNF594-DT HARBI1 ENSG00000251396 USH1G SH2B1 ENSG00000268858 SNX15 B4GALT3 NSL1 TOR2A AP001972.4 RAB3IP ANXA2R-AS1 EAPP PCNX2 IGKV2-28 EEF1A1P4
RNU1-1 UBE2J2 CFLAR TEX10 RPL37A-DT CBLN2 ENSG00000256966 FANCB ENSG00000264772 ZDHHC6 AC006504.7 IGLV3-21 SEPTIN7 RPAP2 MED31 AC024575.1 CUL7 WDR62 PIP4P1 SNAP23 SLC18B1 GCGR FITM2 ENSG00000257622 ADSL
MIR3662 LCOR ENSG00000270775 ENSG00000244065 TRIM41 ING1 LOC101928389 ENSG00000213060 LRBA DLGAP5 PEX13 ENSG00000212978 CIRBP AC009127.1 SPACA5 CTBP1-DT NLGN1-AS1 TMSB15A ENSG00000252839 STK38 ENSG00000280155 TMEM30A-DT LOC107984010 FOCAD-AS1 SMG1P1
MGAT3 LOC105375924 LPAR2 IFIT2 RBM12B LINC01163 FBXO43 ENSG00000249572 CFAP69P1 ENSG00000270849 UTRN E2F6 AL157813.1 GARNL3 RNU6-1141P PCBP1-AS1 CEP164 ZMAT1 ZNF48 LOC124900916 POLR1G BEGAIN RPSAP74 HS2ST1 BRI3BP
MAP3K5 IFT56 CTNNBIP1 ENSG00000266929 RNA5SP139 NRXN1 AL121845.4 ENSG00000182621 AMN RPRM ZNF569 CCDC126 AC005614.1 IL23R USP53 RPL10P13 ZSCAN20 HLA-V ATG7 ENSG00000267764 TXNIP BCRP8 TRAPPC2L GIRGL SH3BP2
CFAP20 MT-RNR2 CLYBL ENSG00000274173 MIR3972 EMC7 WDR31 IFIT3 LINC00635 SIN3A RNA5SP55 MARCHF5 WWC3 ANXA2 MYO5A KDM7A-DT VPS13B STAG1 AC127496.5 LAT2 MS4A6A MRPL27 GALT BTBD10 MIR4526
MAP3K14 ZNF543 RTF2 MIR5708 RAB9A RRP7A GMPPB PIDD1 CDKN2B-AS1 BCO2 ENSG00000249996 ZNF212 ID2 IKZF5 LINC02202 LOX ENSG00000272693 PARP11 FNDC3B LOC100422399 ENSG00000267174 GLT8D1 PRDM10-DT NR0B2 ENSG00000233225
CITED4 AC017104.1 PPAT AC211433.2 AC002550.1 ENSG00000227799 RBM45 TMEM35B PRKRA VAV3-AS1 AL139288.1 SMARCA2 DNAI4 ABI1 ME1 ENSG00000237646 AC013762.1 AC009570.1 YIPF5 DYNLT3 HSD17B3 UROS ENSG00000270708 EGR3 ZNF606
CIDEB ENSG00000224497 PLEKHO1 SAMSN1-AS1 AC144450.1 DLC1 KYAT1 LOC124902105 NOL11 ENSG00000235432 ENSG00000265342 GPSM3 RNA5SP76 CDC23 LINC00494 AC105935.1 RILP TET3 PDCD6 AL022310.1 WWC2-AS2 WAC CLTA SEMA4C ZC3H10
LRSAM1 FTCDNL1 FASTK CRISPLD1 FZD4-DT BKGD CLC MIR1260A AC019131.1 ODAD4 FBP1 PCED1B-AS1 NEK2 VEZF1 CFAP410 GAPT SHC4 GZF1 BOLA3-DT COPE OAZ3 TMED3 SFXN4 ENSG00000226314 RN7SL646P
AXIN1 VTI1B SNORD43 ZW10 AP001469.1 UNC119B CTBP1 MIEF2 GRID1 HHIP TFEB TGS1 VOPP1 ARK2C MIR4727 LRRC70 RTEL1 RNF207 HECA AC011445.2 LRRC26 IMP3 TMA16 SSR2 TPGS1
ANAPC2 OSCAR TRIM15 MIR5696 ENSG00000273084 LCN10 ENSG00000248626 LOC101929270 ALDH1L2 SMARCAD1-DT SGSM2 AL354919.2 ERVE-5 TBP LSM10 PPIH PRPF8 RIOK3 ADGRG2 CDK16 ANKRD36B CENPO ZNF175 AC104365.3 PIERCE2
ENSG00000228143 POMP LAMP2 NFKBIZ LCORL BISPR ARFGAP2 AC005625.1 SHOC2 NQO2 POLR2B MLH1 PIK3R2 GMPS SLC51A ENSG00000226944 RNU6-1211P AL138899.1 AL139424.1 SPINT1-AS1 COX17 ADORA2A IGKV1D-43 PIEZO2 PLAA
ISLR2 NFYA KBTBD11-OT1 SH3BGRL2 ENSG00000260443 ZC3H12C ENSG00000226942 FAM114A2 MRTO4 PCYOX1 AC114730.1 PMS2CL SH3RF3 MYL4 DCTN4 TMEM63A C1QL4 TSPYL5 SNORD60 ZNF696 IL4I1 STIMATE COPS6 SCARNA2 LAX1
SEPTIN10 ITSN2 INPP5D ZNF708 ENSG00000280671 LRRC37A17P PCSK6 CLEC17A ABCC4 GNA15-DT ZFPM1-AS1 ENSG00000256582 EXOSC9 AC012456.2 CHST1 TEX14 DAPK2 CCDC121 APOC2 OSBPL10 LOC400622 UBFD1 RPL31 ENSG00000224988 AGAP3
PRTFDC1 AC132872.2 ALKBH6 ZNF75A LARP7 ENSG00000280138 ALDH1A3-AS1 STOX1 AC026191.1 TACSTD2 SETBP1 FBXL2 CREB3L1 QTRT1 AC080078.1 TCIRG1 RPL32P23 LRRN1 ZNF256 ENSG00000280304 POLL AL732292.2 FSIP2 BMERB1 LPCAT1
ORAI2 RN7SL838P HSD17B11 MIR6757 SLC25A36 PRR36 STK39 GRINA PPP5D1P ATG3 ZMAT3 OSER1 CCDC136 AC084291.1 KMT5B ENSG00000273998 FYTTD1 BCCIP TROAP MARCHF10 PPDPF TLN2 GAPDH ADNP2 ZNF385C
ENSG00000279691 SULT6B1 MSH5-SAPCD1 SEC23A-AS1 ZNF567 CIMAP1B ZFAND5 CGREF1 HNRNPR JSRP1 MYL12-AS1 AHCYL2 ENSG00000231160 BMP2K-DT AC069213.1 TMEM143 ELFN2 TAS1R1 ACOX2 CEP350 ENSG00000234699 ENSG00000269181 MED15 AC012368.1 LARP1B
AC017100.1 MIR4774 B4GALT5 ACOXL ARHGEF39 PLCG1 SDR42E1 DCP1B ARMC6 CD2BP2 AFMID RABGGTA AC084125.1 DPY19L3-DT TCEAL1 AC027682.3 TOLLIP MIR4284 MSL3 PLPBP KIAA0232 ENSG00000227776 ENSG00000266036 WSB2 SPAG5
FAM234B IQCN IGHM ZNF687 ADI1 CLIC1 LRP8 HDGF CYP2W1 RPS29 MME ACSL1 MAK LOC105376350 ATP5MF-PTCD1 PIGN ENSG00000261429 CPB2-AS1 ZNF207 ENSG00000278045 LINC02734 NDUFS8 MED4 PRRT1 KARS1
ENSG00000230515 IL1RAP TNFRSF4 RAB11FIP5 RUVBL2 APTX MIR762HG MIR6781 MAPK1 ZNF92 LINC00539 NORAD CHIT1 GPR35 PPP1R3B MTIF3 CEND1 MIB2 B3GAT3 VPS8 AC130371.1 ATP10D ZXDA LGALS3 BAG2
ENSG00000272172 LIMD1 NNT AUP1 IQGAP1 RNA5SP155 ZNF273 ENSG00000223725 ENSG00000256948 HERC6 SH2D5 TMEM184B ZBTB22 NXPE3 ZNF34 MTHFD1 STARD3 INO80B-WBP1 A1BG-AS1 IGHV2-70 ENSG00000229559 LOC105370047 HPS1 AL158151.4 SERINC5
H4C1 ARL10 ZBTB10 CLDN4 TRGV1 LOC124903629 ENSG00000259867 ENSG00000271888 RNU6-2 PDCL3 SLC20A1 H2AC6 TCN2 TAFAZZIN EP400 TEX38 ENSG00000248117 COL27A1 ENSG00000271119 SCO2 VDAC1 ZDHHC15 CUX2 SLTM UBR1
RPL13A CHEK2 DYRK4 VPS52 ITGA4 PDGFC PHF12 CAMLG ENSG00000237126 CDKN2A CDR2 FZD6 NFKBIL1 MBTD1 HYOU1 NOP2 UBB XXYLT1-AS2 AC007403.1 LINC01259 CRIPT ENSG00000203497 ENSG00000238132 DCLRE1C SCML4
SLC25A32 TFPT AL671710.1 SMARCA4 ZNF517 KLHL28 INKA1 CNOT8 VCPKMT ZNF428 FAM193A GPHRA DPY19L4 ECE1-AS1 IFIT5 ARRDC3 ITPRIPL2 TCF7L1-IT1 ARMC7 GHRLOS TUBB6 RABGAP1L TIMM8A FADS1 SLC7A1
ACAP2 MELTF LCLAT1 PNPLA6 UQCR10 ENSG00000279901 ENTPD3-AS1 CYB561D2 AC118755.2 KCNT1 ERLN HCK RAD17 RAD51AP2 SYN1 SLC39A14 TNFSF13 PTOV1 ASH2L ID3 MRGPRF-AS1 ENSG00000228393 ENSG00000264148 PARP4 ALAS1
RNGTT ABCF1 IMPA1 GOLT1A ABI2 HLCS-AS1 TP53INP2 TIFAB THUMPD3 EGR1 AKAP19 CFDP1 LRRC4 PMS2 MAP3K9 REPS1 AC003991.1 NEURL1B MEF2A ERGIC1 POU4F1 PHGR1 MAPK8 KLRF2 BAALC
AC145207.7 CDKN2C ENSG00000255254 ENSG00000259316 LATS1 VASH1 MAPKBP1 DUX4L18 RHOV CNEP1R1 RAB14 CPXM1 ZNF329 LAIR2 CEP95 ENSG00000163602 IGFBP7 ITGB4 POLQ FAM78B CCT8 ARL5C COPZ1 MIR5093 LNX1
PMEPA1 ENSG00000279086 SLC22A15 FADS6 FAR2-AS1 NAT14 PSMD5 DENND2B TCTA ERI2 COQ10B TTC9 STAT4-AS1 AL359752.1 ASIC3 SNORD45C TEPSIN RUVBL1-AS1 PANK1-AS1 TMEM186 SMAGP CSNK1G3 WDR11-DT AC022364.1 CTU1
BAG4 IGHV7-27 COMMD6 CARMIL2 AC115618.1 ENSG00000272525 STK3 MAFG PUS7 CAND2 LINC01431 DLG2 PDF MAN2B2 RPS25P7 NIPAL2 TMEM41A ZFYVE28 SNX10 FBRS OSTF1 PGBD4 ALDH1A2 DYNC1H1 ENSG00000234282
ENSG00000245385 ZDHHC1 PRM2 RPL6P7 LETM2 TPM2 ALDH5A1 MAPKAPK5 PRKAR2B ENSG00000145391 CDK1 EIF3A MX1 CMTR1 NOTUM Z97653.1 CXCL8 AC078883.2 ANXA6 AL162258.2 SURF1 SYT11 ENSG00000238021 FGF11 H3C10
AASDH CCDC188 EPM2AIP1 RPS6KA5 ENSG00000215440 ENSG00000124593 HSPE1 OTOG ZCCHC7 FAM20C TMEM42 ENSG00000272822 ENSG00000257477 AC005696.1 PKD1-AS1 ENSG00000225864 LINC02644 CTCF MMP16 AC104389.5 NDEL1 ZAP70 AC016831.1 ZNF714 CD164
KANK4 CSGALNACT2-DT AC108136.1 MIPEP ZNF224 PAWRP1 ENSG00000267432 SLC14A2 AC008875.1 PDXDC1 PPP1R16B HARS2 ZNF892 ENSG00000230428 TMEM130 ENSG00000213172 MIR4458HG HPSE GINM1 BRPF1 TOR1A MAGEF1 EIF3M SMARCB1 FAM76B
SGPL1 RNF144B HARS1 ENSG00000229498 CEP76 VPS33B BCL2A1 SLC7A8 LINC02733 ENSG00000250770 ATP11C IDH1 ENSG00000279742 PCK2 USP6NL SMARCC2 ACOT8 DAND5 ANP32B ENSG00000226822 ENSG00000271018 CENPS-CORT VASN TRAPPC4 STIP1
AC010333.3 FAAP24 MOV10L1 AC093677.2 EMG1-1 AEBP2 PRMT5 FAM151B-DT ASXL3 RPL34P23 DENND3 MIPEPP3 AC112236.2 MALRD1-AS1 WASHC3 RPL34P21 VCPIP1 FUOM KRABD3 AF213884.3 UBAP2 OSTM1 LINC01258 MED13L GTF2E1
C9orf43 SEC62 INPP5B CYTH1 ICA1L APBB1IP MAP2K5 SLC35G1 LRFN4 RALGAPB ENHO ENSG00000267314 ZNF436 TRAJ47 SOX30 INSIG1 BMP4 PASK ENSG00000233806 ENSG00000273571 PCM1 ZNF398 UBE2Q2P2 AC007952.4 HLA-B
